autosomal dominant hyperinsulinism due to SUR1 deficiency
Homo sapiens, GenCC gene-disease validity submissions

Identifier: MONDO:0017184

Genes (1):
- ABCC8 (ATP binding cassette subfamily C member 8): supportive (autosomal dominant, Orphanet) PMID:11018078 PMID:25733449
